KP4 PANCREAS TenPx24
Homo sapiens, Enrichr library CCLE Proteomics 2020

Set type: proteins with high abundance in a cell line or tissue by mass spectrometry
Resource: https://portals.broadinstitute.org/ccle

Genes (716):
AAGAB, ABCB5, ABI2, ABL1, ACD, ADGRG6, AEBP2, AFF4, AGGF1, AHNAK2, AK6, AKAP12, AKAP4, AKAP6, AKAP8, AKIRIN1, AKIRIN2, ALDH7A1, ALKBH7, ALMS1, ALPK3, AMN1, ANAPC16, ANGPTL4, ANKHD1,
ANKRD31, ANKRD39, ANKRD40, AP4B1, APEX2, APLF, APLP1, APOE, APOH, APOO, ARHGEF37, ARHGEF40, ARID1A, ARID1B, ARL3, ASNSD1, ASXL2, ASXL3, ATF1, ATN1, ATP5MJ, ATP5PF, B9D1, BACC1, BAG3,
BAP18, BBS9, BCAS2, BCL3, BCL9, BHLHE22, BHLHE40, BHLHE41, BIRC5, BLOC1S2, BOD1, BOD1L1, BOLA3, BORA, BORCS5, BORCS7, BORCS8, BRCA1, BRCA2, BRSK1, BTBD8, BTG3, C10orf88, C12orf57, C16orf96,
C17orf75, C18orf32, C19orf25, C1orf122, C22orf39, C2orf42, C5orf24, CABIN1, CACHD1, CALB1, CAPRIN1, CASC3, CASP8AP2, CBARP, CBLL1, CBX1, CBX7, CBY1, CCDC102A, CCDC112, CCDC32, CCDC85B, CCDC91, CCNT1, CCSER2,
CD2BP2, CD320, CD84, CDC26, CDCA3, CDCA4, CDKN2D, CEP15, CEP192, CEP44, CETN2, CETN3, CFAP100, CFAP410, CFAP58, CFAP97, CHCHD4, CHMP5, CILP2, CIRSR, CIZ1, CKS2, CLOCK, CLSPN, CLTA,
CMC4, COA3, COA4, COA5, COA6, COMMD6, COPRS, COX16, COX19, COX20, COX5B, COX6B1, COXFA4L3, CRACD, CRACDL, CREB1, CRIP2, CSTF2, CSTF2T, CTBS, CTNNBIP1, CTSO, CTSV, CTTNBP2, CXCR4,
DAB2IP, DBN1, DCAF15, DEPDC7, DESI2, DGCR8, DIXDC1, DMRTA2, DMTF1, DNAAF2, DNAH12, DNAJC24, DNLZ, DOHH, DPY30, DTNB, DUSP28, DYNLL1, DYNLRB1, EAPP, EDRF1, EEF1B2, EFNB3, EGR1, EID1,
EIF1, EIF3I, ELK1, ELOF1, EMC10, EMC8, EML1, EML6, ENAH, ENPP4, EP400P1, EPB41L5, EPN2, EPOP, ERCC6L, ERH, ERICH5, ESS2, ETAA1, FAHD2A, FAHD2B, FAM177A1, FAM219A, FAM222B, FAM53C,
FAM89B, FAS, FBF1, FBXO2, FBXW5, FER1L5, FEZ2, FKBP10, FKBP14, FKBP1B, FLJ22184, FMNL2, FNBP4, FOLH1, FOS, FOXJ2, FOXN3, FREM1, FSTL3, FTH1, FUBP1, FUBP3, G3BP1, G3BP2, GATC,
GCFC2, GEMIN6, GEMIN7, GEMIN8, GEN1, GIGYF1, GLRX2, GLRX5, GLTPD2, GLYATL2, GOLGA1, GPKOW, GPR107, GPRASP2, GPRIN1, GREB1L, GRIPAP1, GTF2H5, GTF3C6, HABP4, HCCS, HDGFL3, HEMK2, HEXIM1, HGF,
HIF1AN, HIPK1, HIVEP2, HMCN1, HMG20A, HMOX1, HNF1A, HNRNPA2B1, HNRNPA3, HNRNPAB, HNRNPDL, HNRNPH2, HNRNPH3, HNRNPL, HOXB4, HOXB6, HOXC10, HOXC8, HOXD9, HSBP1, HSCB, HSD17B10, HSPA9, HYLS1, HYPK,
ICAM5, ICE1, IFI27L2, IFT22, IFT27, IFT43, IGF2, IGLL5, IK, IL13RA1, IMMP1L, INCENP, ING5, INIP, INO80D, IRF2BPL, ISCU, ISY1, ITGAX, ITGB7, IWS1, JMJD1C, JUN, KAT2B, KAT6B,
KCTD2, KCTD5, KHDRBS1, KHDRBS2, KHSRP, KIAA1191, KLF10, KLHL13, KLHL14, KMT2A, KMT2C, KMT2E, KNG1, KTN1, KXD1, LAMTOR5, LARP4, LATS2, LCA5, LCOR, LMLN, LRFN4, LSM3, LTBP4, LTF,
LTO1, LUZP1, M6PR, MAGED1, MAML1, MAP2, MAP9, MAST2, MBD6, MBLAC1, MCPH1, MCRIP1, MDK, MEA1, MED10, MED11, MED15, MED22, MED29, MED30, MED7, MED8, MED9, MEX3B, MEX3D,
MFAP1, MGARP, MIIP, MINDY4, MLF2, MMADHC, MNAT1, MNT, MOCS2, MPHOSPH10, MPL, MRGBP, MRPL50, MT1E, MT1X, MTFP1, MTFR1L, MTMR3, MXRA7, MYBPH, MYH7B, MYPN, NAA38, NACA, NACA4P,
NACAD, NAIP, NAP1L1, NCOA6, NCS1, NDUFA2, NDUFA3, NDUFA5, NDUFA8, NDUFAF2, NDUFB11, NDUFB6, NDUFC1, NDUFC2, NDUFS6, NDUFS8, NDUFV2, NECAP1, NEK1, NENF, NFE2L3, NFIA, NFIB, NFU1, NFYB,
NFYC, NGFR, NHP2, NHSL1, NHSL3, NOPCHAP1, NOS3, NOVA2, NPAT, NPM1, NPM3, NPR1, NR2F6, NRGN, NSMCE2, NSRP1, NUCB1, NUDCD2, NUDT22, NUDT7, NUFIP2, NUP35, NUP62, NUP98, OCIAD1,
OPA3, ORC2, OSER1, OSTM1, OTUD3, OTUD5, PAPPA2, PARD6B, PARD6G, PBDC1, PCBD2, PCDH7, PCDHGB3, PCGF2, PCLO, PDCL3, PDE6C, PDGFC, PDLIM4, PET100, PEX5, PHB1, PHC1, PHF23, PHF5A,
PITPNC1, PJA1, PJA2, PLA2G6, PLCE1, PLD2, PLEKHG2, PLEKHG4, PLPPR3, PMS2CL, PNISR, POLR1H, POLR2C, POLR2D, POLR2G, POLR2I, POLR2J, POLR3G, POM121C, PPDPF, PPIL3, PPP1R3A, PPP1R9B, PPRC1, PRDM2,
PRDM8, PRDX5, PRKD1, PRR14L, PRRC2B, PRXL2C, PSAP, PSMC3, PSMD4, PTMS, PWP1, PXN, QSER1, R3HCC1L, R3HDM2, RABEPK, RAD52, RAE1, RAI1, RAPGEF6, RBBP7, RBFOX2, RBM10, RBM17, RBM27,
RBM3, RBM38, RBM4, RBM41, RBM4B, RBM7, RBM8A, RBPMS2, RC3H2, RELB, RELN, RELT, REX1BD, REXO1, RFFL, RFX1, RIF1, RIMKLB, RING1, RMI2, RNF11, RNF168, RNF7, ROMO1, RPGR,
RPLP1, RPLP2, RPS19BP1, RPS21, RPS27A, RPS28, RSAD1, RWDD1, S100PBP, SAFB2, SAMD1, SAMD11, SAP30BP, SAP30L, SART1, SCEL, SCG2, SCNM1, SDE2, SDHAF3, SELENOF, SENP7, SETX, SF3A1, SF3B4,
SF3B5, SFMBT2, SGO1, SGO2, SH2D2A, SHC4, SHF, SIK3, SKIL, SKP1, SLC15A1, SLC25A14, SLC37A3, SLC4A7, SLC7A6OS, SLF2, SMIM20, SMNDC1, SNAPC5, SNRPA1, SNRPC, SNU13, SNW1, SNX12, SNX14,
SNX21, SORCS1, SOX2, SOX4, SP3, SP4, SPA17, SPECC1, SPINDOC, SPP1, SPRY4, SQSTM1, SRA1, SRR, SRSF1, SRSF9, SS18L2, SSBP1, SSBP4, SSU72, STAM2, STAP1, STAU1, STIL, STK36,
STRAP, STX10, SUMO1, SUPT4H1, SYAP1, SYCE1, SYNJ2BP, TADA3, TAF10, TAF13, TAF15, TAF3, TAF7, TAF8, TATDN1, TBC1D8B, TCEAL1, TCEAL8, TCF20, TCOF1, TEN1, TESMIN, TFDP2, TFPI, TFPI2,
TGFBR2, TGIF1, THOC3, THSD7A, TIMCC, TIMM10, TIMM10B, TIMM13, TIMM17B, TIMM8A, TIMP1, TMEM106C, TMEM126A, TMEM131L, TMEM168, TNK2, TNRC6B, TOB1, TOMM22, TOMM6, TOMM7, TOX4, TP73, TPGS1, TRIM37,
TRMT112, TSHZ2, TSR2, TSSC4, TTC1, TTC12, TUBAL3, TUBGCP6, TXNDC15, TYW2, UBALD2, UBE2C, UBE2Z, UBQLN2, UBQLN3, UBTD2, UIMC1, UNC119, UPRT, USF2, USP9Y, UTP14A, VCF1, VEGFC, VMA22,
VWA1, WASHC3, WBP11, WDR55, WDR74, WRAP53, WTAP, WWTR1, XIAP, YAE1, YBX3, YIPF1, ZBTB32, ZBTB33, ZBTB4, ZBTB47, ZC3H12C, ZC3H14, ZCCHC8, ZEB1, ZFAND3, ZFP37, ZFYVE26, ZFYVE9, ZMAT3,
ZMYND19, ZNF217, ZNF281, ZNF3, ZNF358, ZNF385B, ZNF397, ZNF428, ZNF532, ZNF536, ZNF609, ZNF791, ZNF839, ZPR1, ZSCAN12, ZZZ3
